CoA-transferase activity
Saccharomyces cerevisiae S288C, Gene Ontology annotations

Catalysis of the transfer of a coenzyme A (CoA) group from one compound (donor) to another (acceptor).

Identifier: GO:0008410
Parent terms: is a transferase activity, transferring sulphur-containing groups
Child terms with annotated genes: acetate CoA-transferase activity (1)
Aspect: molecular function
Evidence codes: IEA electronic annotation; RCA reviewed computational analysis

Genes annotated directly (2):
- FAS1 (tetrafunctional fatty acid synthase subunit FAS1): enables, RCA (part of fatty acid elongation, saturated fatty acid; occurs in cytosol; has input acyl-carrier protein; has input acetyl-CoA(4-); has output acetyl-[acyl-carrier protein])
- ACH1 (acetyl-CoA hydrolase): enables, IEA
